L-lysine N6-acetyltransferase activity, acting on acetyl phosphate as donor
Arabidopsis thaliana, Gene Ontology annotations

Catalysis of the reaction: acetyl phosphate + L-lysine = phosphate + N6-acetyl-L-lysine.

Identifier: GO:0004468
Synonyms: lysine acetyltransferase activity; lysine N-acetyltransferase activity, acting on acetyl phosphate as donor
Parent terms: is a L-amino-acid N-acetyltransferase activity
Aspect: molecular function
Evidence codes: IDA direct assay

Genes annotated directly (1):
- NSI (nuclear shuttle interacting): enables, IDA PMID:29967049
